Macrophages, Kidney
Homo sapiens, singleCellBase

Subtypes: Infiltrating macrophages; M1 macrophages; Resident macrophage; Tumor associated macrophages
Papers: Single-Cell RNA Sequencing Identifies Candidate Renal Resident Macrophage Gene Expression Signatures across Species | Macrophage HIF-1alpha is an independent prognostic indicator in kidney cancer | Identification of a novel cancer stem cell subpopulation that promotes progression of Human fatal renal cell carcinoma by single-cell RNA-seq analysis
Tissue: Kidney

Markers, PMID 30948627 (1):
CD14

Markers, PMID 32586940 (1):
- CD86 (CD86 molecule)

Markers, PMID 32586940 (1):
CD163

Markers, PMID 30948627 (1):
C1QC

Markers, PMID 33162821 (6):
- HLA-DRA (major histocompatibility complex, class II, DR alpha)
- C1QA (complement C1q A chain)
- C1QB (complement C1q B chain)
- HLA-DPA1 (major histocompatibility complex, class II, DP alpha 1)
- HLA-DPB1 (major histocompatibility complex, class II, DP beta 1)
- C1QC (complement C1q C chain)

Markers, PMID 32586940 (1):
COXFA4L2
